gramicidin
Homo sapiens, DrugCentral

Targets (7):
- MC5R (melanocortin 5 receptor): pKi 5.724; gpcr
- MC4R (melanocortin 4 receptor): pKi 5.497; gpcr
- LCK (LCK proto-oncogene, Src family tyrosine kinase): pIC50 5.961; kinase
- TBXAS1 (thromboxane A synthase 1): pIC50 6.111; enzyme
- FYN (FYN proto-oncogene, Src family tyrosine kinase): pIC50 5.477; kinase
- TACR2 (tachykinin receptor 2): pKi 5.818; gpcr
- EDNRA (endothelin receptor type A): pKi 5.736; gpcr
